# regulation of chemotaxis (GO:0050920)

Organism: Homo sapiens
Source: miEAA, GO Annotations indirect mature

microRNAs (160):
hsa-miR-6770-5p, hsa-miR-320a-3p, hsa-miR-924, hsa-miR-1304-3p, hsa-miR-34c-5p, hsa-miR-4782-3p, hsa-miR-149-3p, hsa-miR-590-3p, hsa-miR-582-5p, hsa-let-7b-5p, hsa-miR-622, hsa-miR-526b-5p, hsa-miR-630, hsa-miR-548am-3p, hsa-miR-126-3p, hsa-miR-3662, hsa-miR-1253, hsa-miR-548ae-3p, hsa-miR-30b-3p, hsa-miR-7853-5p, hsa-miR-20b-5p, hsa-miR-548x-3p, hsa-miR-670-5p, hsa-miR-548an, hsa-miR-761,
hsa-miR-3714, hsa-miR-424-5p, hsa-miR-6746-5p, hsa-miR-128-3p, hsa-miR-548aq-3p, hsa-miR-133b, hsa-miR-6778-5p, hsa-miR-1910-3p, hsa-miR-628-5p, hsa-miR-6838-5p, hsa-miR-646, hsa-let-7a-5p, hsa-miR-140-5p, hsa-miR-8066, hsa-miR-8075, hsa-miR-3689e, hsa-miR-548ah-3p, hsa-miR-6736-3p, hsa-miR-6511a-5p, hsa-miR-5581-5p, hsa-miR-6883-5p, hsa-miR-195-5p, hsa-miR-4446-5p, hsa-miR-6787-3p, hsa-miR-15b-5p,
hsa-miR-503-5p, hsa-miR-33a-3p, hsa-miR-103a-3p, hsa-miR-3153, hsa-miR-5187-3p, hsa-miR-26b-5p, hsa-miR-6757-5p, hsa-miR-9-5p, hsa-miR-4297, hsa-miR-6510-5p, hsa-miR-769-5p, hsa-miR-96-5p, hsa-miR-497-5p, hsa-miR-635, hsa-miR-146a-5p, hsa-miR-224-5p, hsa-miR-483-5p, hsa-miR-331-3p, hsa-miR-2276-3p, hsa-miR-548aj-3p, hsa-miR-4719, hsa-miR-375-3p, hsa-miR-143-3p, hsa-miR-139-5p, hsa-miR-3617-3p,
hsa-miR-4764-5p, hsa-miR-3689c, hsa-miR-627-5p, hsa-miR-192-3p, hsa-miR-6780a-5p, hsa-miR-891b, hsa-miR-1273h-5p, hsa-miR-6733-5p, hsa-miR-4524b-5p, hsa-miR-6779-5p, hsa-miR-16-5p, hsa-miR-150-5p, hsa-miR-6774-5p, hsa-miR-339-5p, hsa-miR-3163, hsa-miR-455-3p, hsa-miR-7106-5p, hsa-miR-1827, hsa-miR-27a-3p, hsa-miR-544a, hsa-miR-5189-3p, hsa-miR-4727-5p, hsa-miR-146b-5p, hsa-miR-3689d, hsa-miR-3689b-3p,
hsa-miR-4291, hsa-miR-34a-5p, hsa-miR-1262, hsa-miR-204-5p, hsa-miR-494-3p, hsa-miR-214-3p, hsa-miR-8077, hsa-miR-4695-3p, hsa-miR-4728-5p, hsa-miR-3689a-5p, hsa-miR-105-5p, hsa-miR-215-5p, hsa-miR-181a-5p, hsa-miR-3689b-5p, hsa-miR-6799-5p, hsa-miR-3161, hsa-miR-5006-3p, hsa-miR-298, hsa-miR-29b-3p, hsa-miR-4701-3p, hsa-miR-129-5p, hsa-miR-15a-5p, hsa-miR-9-3p, hsa-miR-580-3p, hsa-miR-6736-5p,
hsa-miR-335-5p, hsa-miR-3612, hsa-miR-494-5p, hsa-miR-4755-5p, hsa-miR-8068, hsa-miR-146a-3p, hsa-miR-6738-3p, hsa-miR-6785-5p, hsa-miR-138-5p, hsa-miR-6890-3p, hsa-miR-3689f, hsa-miR-650, hsa-miR-922, hsa-miR-4776-3p, hsa-miR-3689a-3p, hsa-miR-4772-3p, hsa-miR-548j-3p, hsa-miR-1233-5p, hsa-miR-218-5p, hsa-miR-192-5p, hsa-miR-130a-3p, hsa-miR-6885-3p, hsa-miR-4668-5p, hsa-miR-451b, hsa-miR-5001-3p,
hsa-miR-6739-5p, hsa-miR-8485, hsa-miR-3619-5p, hsa-miR-140-3p, hsa-miR-4524a-5p, hsa-miR-139-3p, hsa-miR-130b-3p, hsa-miR-663a, hsa-miR-6741-5p, hsa-miR-5582-3p
